neuromere
Drosophila melanogaster, FlyBase phenotype annotations (phenotypic class, or the anatomical structure affected)

A segmental subdivision of the nervous system.

Identifier: FBbt:00005140
Parent terms: is a segmental subdivision of organ system; part of central nervous system
Child terms with annotated genes: larval neuromere (128); protocerebrum (461); deutocerebrum (57); tritocerebrum (10); abdominal neuromere (9); embryonic neuromere (19); adult neuromere (400); thoracic neuromere (1); gnathal neuromere (2)
Further genes annotated only to more specific terms: 495

Genes whose perturbation gives this phenotype (2):
- N (Notch): N<l1N-ts1> PMID:9362458
- sim (single-minded): sim<2> PMID:9362458
